microRNA set: Scamp5
Species: Mus musculus
Database: miEAA, miRTarBase mature

microRNAs (7):
- mmu-miR-301b-3p
- mmu-miR-26a-5p
- mmu-miR-7b-5p
- mmu-miR-149-5p
- mmu-miR-19b-3p
- mmu-miR-34b-5p
- mmu-miR-136-5p
